Organism: Schizosaccharomyces pombe
Source: Gene Ontology annotations
Aspect: biological process
Evidence codes: IMP mutant phenotype; ISO sequence orthology

Genes annotated directly (5):
- kms2 (protein Kms2): involved in, IMP PMID:24963130
- cut11: involved in, IMP PMID:19487457
- sfi1 (protein Sfi1): involved in, ISO
- cdc31 (centrin): involved in, IMP PMID:12857865
- nda3 (beta-1 tubulin): involved in, IMP PMID:2211869

GO term: mitotic spindle pole body duplication
Any spindle pole body duplication that is involved in the mitotic cell cycle.
Identifier: GO:1903087
Synonyms: spindle pole body assembly involved in mitotic cell cycle; spindle pole body biogenesis involved in mitotic cell cycle; spindle pole body biosynthesis involved in mitotic cell cycle; spindle pole body duplication associated with nuclear envelope involved in mitotic cell cycle; spindle pole body duplication in cytoplasm involved in mitotic cell cycle; spindle pole body duplication involved in mitotic cell cycle
Parent terms: is a spindle pole body duplication; is a mitotic cell cycle process
